# UTP and CTP de novo biosynthesis

Organism: Homo sapiens
Source: Harmonizome dataset HumanCyc Pathways
Set type: pathway
Association: protein-pathway associations from curated pathways
Measurement: association by literature curation

Genes (10):
- NME7 (NME/NM23 family member 7)
- NME3 (NME/NM23 nucleoside diphosphate kinase 3)
- CMPK1 (cytidine/uridine monophosphate kinase 1)
- CTPS1 (CTP synthase 1)
- NME1 (NME/NM23 nucleoside diphosphate kinase 1)
- CTPS2 (CTP synthase 2)
- CMPK2 (cytidine/uridine monophosphate kinase 2)
- NME5 (NME/NM23 family member 5)
- NME4 (NME/NM23 nucleoside diphosphate kinase 4)
- NME6 (NME/NM23 nucleoside diphosphate kinase 6)

Link: http://humancyc.org/HUMAN/NEW-IMAGE?type=PATHWAY&object=PWY-7176
